# ZNF283 (zinc finger protein 283)

Organism: Homo sapiens
Source: ChEA3 tissue library, muscle
Content: genes co-expressed with the factor in samples of this tissue

Co-expressed genes (300):
ZNF234, SLC60A2, ZNF674, PCDHGA8, ZNF440, ZNF141, SLC25A16, GABPB2, ICE2, ZNF383, ZNF791, RP11-9J18.1, VTI1A, ZNF546, ZNF44, KANSL1L, SHPRH, ZNF844, ZNF557, HOOK3, SANBR, ZNF264, RP11-551L14.4, BAZ2B, ZNF430,
ABCC9, ZNF543, VPS13C, NOL9, ZNF506, ZBTB37, ZNF549, N4BP2L2, ZBTB25, ZNF573, GPALPP1, BCLAF3, AFG2A, ZNF774, GPATCH2L, CENPC, AGO3, CEP350, ICA1L, DPH6, ZNF280D, BIRC6, ZNF780B, ZNF568, BRWD1,
AKAP9, ZNF891, PIAS2, AP3B2, XIAP, MYO9A, VPS13A, TYW5, ZNF527, MLANA, ZNF268, SGK3, ZNF808, ZNF483, GAPVD1, CCDC66, ZNF595, WDR7, RALGAPA1, ARL17B, MIGA1, ZNF431, ZNF555, RP11-176H8.1, SPIB,
THADA, P2RX5-TAX1BP3, METTL2B, INPP5B, TCF23, C2orf92, VPS13B, ZRANB3, ANKAR, RP11-1023L17.1, NBEAL1, ZNF548, IL12RB1, CTD-2026D20.3, APC, USP37, C5AR2, ZNF570, ZBTB20, RPS6KA5, PCDHGA6, ATAD2B, ZNF169, RP11-454F8.2, ZNF347,
RICTOR, ZNF225, MDM4, PEX26, RP11-124L9.1, LRIG2, SNX13, GTF2IRD2, ZNF790, PEX13, ZNF782, ZFP14, HYCC2, RP11-15J10.8, DLEU1, ZNF605, PKD2L2, RP11-58E21.1, LRRC57, HYKK, SCAI, ZNF426, MED13, ZNF233, CATSPER2,
HERC1, IHO1, LNPEP, ZNF208, TOR1AIP2, CCDC62, HOGA1, ZNF70, ATP6V0A2, TMEM105, ZNF250, MGA, SMG1P5, DDX50P1, SPN, ZNF100, SLC35E3, POLK, CCL22, CPLANE1, MBD5, NANOG, TMEM145, SMG1P7, MTPAP,
FNIP1, SPAG9, TMEM116, UBR5, ZNF429, CEP85L, MDN1, ZNF101, ZNF713, ZNF529, PUS10, NPAT, MORN3, ATG2B, PTPRQ, USP34, ANGEL2, TAF8, ZNF382, ROCK2, PCDHGB8P, ZNF814, CDKAL1, RP11-624J6.2, CEACAM22P,
RP11-111M22.2, MYCBPAP, ERBIN, ZNF490, ARHGEF12, ZNF556, VCPIP1, CFAP74, SNX29P2, NRDE2, MRPS17P1, MCPH1, NHLRC2, ZNF772, KIN, USP15, ZNF594, IGHVII-30-43, THAP6, C9orf85, DMD, ANKRD36, MTO1, SPPL2A, NAA25,
FADS6, MAPKAPK5, METTL8, TCP11L2, SCAF8, CHD9, SYNE1, PDZD7, PHC3, SLC52A1, TSPAN10, GTPBP10, CASP10, ASH1L, MPV17L, CPSF2, TPRXL, ABRAXAS1, VPS13D, AC016712.1, CARF, TULP4, ZNF714, ZNF17, GDAP2,
CRLF3, GPR82, ZNF665, FBXL20, ZNF554, ZC3H6, GTF2IP7, KCNRG, FAM106A, HECTD1, MSANTD1, ADAM20, TSEN2, PDE12, BLTP1, ZNF441, SMAD2, LRRC74B, FERRY3, KLHL24, UBR1, LPAL2, ZNF615, ZNF680, AC096949.1,
TOGARAM1, RAPGEF6, PLPP2, RP1-76C18.1, AC073333.1, EPC1, ZNF675, DMXL1, SLC38A6, GPR155, RTTN, CCDC144BP, ZFX, CTCFL, AL354822.1, LRCH3, LY9, ZNF91, RIF1, ZNF766, NCMAP, ZNF721, GK5, LINS1, XRN1,
ZNF8, KRABD5, PIK3C3, IKZF2, HCAR1, ZNF407, PTH2R, ZNF829, RP11-386I23.1, CATSPERB, ZBTB35, MTFMT, ACOT11, ELK4, ZNF765, ZNF7, MLH3, CTB-134H23.3, SPG11, CYP4F8, TCEANC, IZUMO2, ZBTB3, BMPR1A, ESCO1
